BX-912
Homo sapiens, DSigDB

Evidence: kinase inhibitor profiling, MRC panel

Targets (26):
- PDK1 (pyruvate dehydrogenase kinase 1): 8.0% of control activity at 1.00uM
- CDK2 (cyclin dependent kinase 2): 12.0% of control activity at 1.00uM
- NUAK1 (NUAK family kinase 1): 2.0% of control activity at 0.10uM; 1.0% of control activity at 1.00uM
- MARK1 (microtubule affinity regulating kinase 1): 10.0% of control activity at 1.00uM
- BRSK1 (BR serine/threonine kinase 1): 12.0% of control activity at 1.00uM
- TBK1 (TANK binding kinase 1): 12.0% of control activity at 1.00uM
- CHEK1 (checkpoint kinase 1): 14.0% of control activity at 1.00uM
- MAP3K11 (mitogen-activated protein kinase kinase kinase 11): 11.0% of control activity at 0.10uM; 11.0% of control activity at 1.00uM
- JAK2 (Janus kinase 2): 10.0% of control activity at 1.00uM
- FLT1 (fms related receptor tyrosine kinase 1): 10.0% of control activity at 0.10uM; 2.0% of control activity at 1.00uM
- AURKA (aurora kinase A): 14.0% of control activity at 1.00uM
- FGFR1 (fibroblast growth factor receptor 1): 9.0% of control activity at 1.00uM
- MAP4K2 (mitogen-activated protein kinase kinase kinase kinase 2): 11.0% of control activity at 1.00uM
- PRKAA2 (protein kinase AMP-activated catalytic subunit alpha 2): 5.0% of control activity at 1.00uM
- MAP3K7 (mitogen-activated protein kinase kinase kinase 7): 15.0% of control activity at 1.00uM
- MAPK15 (mitogen-activated protein kinase 15): 8.0% of control activity at 1.00uM
- MAP3K9 (mitogen-activated protein kinase kinase kinase 9): 2.0% of control activity at 1.00uM
- MARK3 (microtubule affinity regulating kinase 3): 4.0% of control activity at 1.00uM
- SIK3 (SIK family kinase 3): 11.0% of control activity at 1.00uM
- AURKB (aurora kinase B): 7.0% of control activity at 0.10uM; 2.0% of control activity at 1.00uM
- BRSK2 (BR serine/threonine kinase 2): 13.0% of control activity at 1.00uM
- MARK2 (microtubule affinity regulating kinase 2): 12.0% of control activity at 1.00uM
- IRAK4 (interleukin 1 receptor associated kinase 4): 10.0% of control activity at 1.00uM
- ULK1 (unc-51 like autophagy activating kinase 1): 15.0% of control activity at 1.00uM
- SIK2 (salt inducible kinase 2): 9.0% of control activity at 0.10uM; 2.0% of control activity at 1.00uM
- MARK4 (microtubule affinity regulating kinase 4): 7.0% of control activity at 1.00uM
